Factor: DLX6 (distal-less homeobox 6)
Species: Homo sapiens
Database: GTRD 20.06
Method: at least one ChIP-seq meta-cluster of the factor in the promoter, -1000 to +100 bp from the transcription start site

Bound genes (660):
DELE1, NOP16, ATP6V1E2, COPS5, TYW2, MRPS11, CHD1, UQCRH, CNTD1, CLDN12, NSL1, TBX6, USP54, LARS1, CBR4, UEVLD, TIMM13, SMIM14-DT, MIR3651, TNPO3, EME1, CDC42SE1, EHF, SNORD95, UNK,
RHOQ, B3GALT5-AS1, ENSG00000233937, ALKBH1, AC093503.1, METTL8, STX4, AP5Z1, FADS2, SNX8, CITED2, Y_RNA, STYXL1, TMEM267, DNAJA3, LRRC41, CCDC124, R3HDML-AS1, AC137834.2, EARS2, MSH5, MRPS15, AL118558.3, CISD3, AC119427.1,
BANP, UBFD1, RPL30, KBTBD2, SLC25A6, ENSG00000205464, MIR4258, ESRP2, CLDN7, AP000769.2, TRIP13, IGHV3-19, UQCRC2, DAGLB, LINC02453, NSUN2, FEN1, RALA, GSPT1, BNIP2, XPOT, GTF2A1, TDO2, ZSCAN5A-AS1, AC114956.3,
MTPAP, MPG, AC121338.2, ENSG00000256566, AL121761.1, CS, CAPZA1, ENSG00000262001, IDH3A, APBB3, PCBP1-AS1, PSMD7, DEDD, ZNF770, NAGLU, PRLR, FPGS, HM13-AS1, SNORA3A, ZNF574, WSB2, SPINK6, STAM-DT, RNU5D-1, CDC42EP4,
AARS1, HINT1, GTPBP2, STAM, COQ7, RACK1, LDLR, KAZALD1, RNY1P8, CTDP1, CFAP107, RNF6, GPRC5A, ALG8, RXFP4, OGFOD2, HIRIP3, ENSG00000231770, BACC1, KRT8, NIFK-AS1, CCPG1, MCCC2, RIOK2, AL138966.2,
AP1AR, REV3L, ZBTB7C, ENSG00000273961, ENSG00000279859, ZNHIT1, AHSA1, ARID4A, ENSG00000203804, SNHG1, UPF2, TFPT, TRAF3IP2-AS1, SNHG8, KAZALD1-DT, S100P, G3BP2, H3-3B, RETREG2, TPM1, TFAP2A, COG4, ZNF398, ATPSCKMT, HMG20A,
HDGF, RPS14, TMEM258, SH2D6, RNF13, HOXA10-AS, ST7L, AC008572.1, DHFR, LOC105374041, SHMT2, PRCC, PLA2G6, USP16, NOL8, SH3RF2, LTBR, TFF2, RPN1, DLGAP1-AS6, GMPR2, STK40, PRELID3B, SNORD26, SLC16A5,
AC005523.1, LINC02688, HOXA11-AS, DNAAF5, RAD50, H2BC16P, CPEB4, FAM219B, NAPEPLD, PSMA5, CCAT2, VTI1A, ENSG00000240875, AC020891.1, BUD31, ABCB9, MKLN1, INAVA, MRPL46, H2BC10, MIR4320, TSLIG1, VSNL1, CDC123, ENSG00000272801,
METTL4, ENSG00000263020, WDR5B, P2RX4, MGAT1, TRMT10A, GPA33, TYW5, SRP54, AP2B1, NBR1, CRYBG2, CALML4, BST2, TRAPPC13, ULK3, SKP1, ZNF292, ENTPD1-AS1, ATXN2L, NDUFB8, H3C8, SLMAP, AFG1L, TRMO,
PSMB5, RPS18, PREPL, ASF1B, EIF6, CCDC28A-AS1, MPDU1-AS1, HOXA3, PAIP2, COASY, USP3, SNORD25, GTF2A1-AS1, THADA, STK35, CBR1, SHC1, CDKN1B, MTIF2, MIR200C, RETREG1, RPL19, HKDC1, GTF2IRD1, HEXA,
SFXN4, BRD9, ANAPC7, WDR25, SNHG11, SCARB1, SLC35A4, CLASP1, AFG2B, PDAP1, YARS2, ZSCAN5A, CALM3, SIK3, AC009505.1, TRIM31, SP1, AC008115.1, VASP, SNORA24, MTTP, ZNF436, CAND1, HYAL3, ENSG00000258790,
ELOB, SCARB2, SETD1A, ACTMAP, LNCATV, SAMD13, SSPN-AS1, LINC00910, PSMA3-AS1, MAPKAPK5, TRIM23, ENSG00000256028, MALAT1, PSAT1, RRAS, PDCD4, ATG101, HAX1, ZNF143, AF129075.2, PEAK1, ENSG00000271741, RPL7L1, NOP56, TAF1D,
MIR141, ENSG00000275198, SRRM2-AS1, SEC24C, TRIB3, GOT1-DT, BECN1, CFAP92, AKAP19, PIGBOS1, SNORA26, RPS12, MIR22HG, STX10, SNORA80D, ALDH2, ZNF341-AS1, CAMKMT, IL5, USF1, SECISBP2, UBE3A, SEPHS2, ALG2, CKS1B,
GPANK1, SLC7A11, CSNK2B, C19orf33, ENSG00000232104, KLF6, TPI1P2, CCDC9B, RAB30-DT, ENSG00000280161, SAE1, DMTF1-AS1, RBM47, RPL22, RPL32, HERPUD1, BRCA2, TMEM268, RPS23, PRPF31, CUL5, CCDC28A, JMY, ENSG00000258704, TTC7A,
MRRF, ZDHHC5, NEK9, PDIK1L, UQCRQ, GPAM, ENSG00000272888, ENSG00000251445, SP100, HOXC-AS2, H2AC16, COXFA4, PRDM10, ENSG00000235214, SEC24A, FMC1, PPP1R13L, KHDC4, CBX3, COX7A2L, ZNF692-DT, HNF4A, SFSWAP, ATP6V1G1, FAF2,
DDX5, ENSG00000267002, PDP2, GOLPH3, PRORP, S100A2, MVB12A, CENPP, ENSG00000262302, GSAP, TSLIG3B, WARS1, ZNF48, OPLAH, IBTK, MPDU1, SNORD46, SMIM14, ZAR1L, SNORA73A, FTH1, TMED10, ZNF786, TM9SF1, DNAJC27-AS1,
NEDD8-MDP1, SNORD48, AC090181.2, ENSG00000271853, DSN1, MRPS33, MAML3, AC007029.1, SF3B6, ARMH4, OXA1L, ATG4C, COQ7-DT, BISPR, ZMYND8, ENSG00000255339, FEM1A, AC007950.2, KIF2C, CCNB1, LOC93429, TBC1D1, ID1, ENSG00000254192, ARHGEF2-AS2,
THRAP3, RNU4-86P, HDAC1, ZNF343, KPNB1, RHOC, UBR2, DDX39B-AS1, ARRDC3-AS1, SNORD27, NDC80, HOXB9, LAMB3, NOD1, SHLD3, SLC44A3-AS1, PSIP1, CSNK2A1, CEP95, AC126696.1, BCL3, PCBP1, RPL27A, CDK4, LINC02889,
SPAG9, SUPT4H1, SH2D3A, UNC13D, CSPP1, RHBDF1, ING3, CAPG, RBBP5, EFNA1, NEMP2, SERF2, MYL11, SNORA84, PPP1R1B, SCAF1, FER, ENSG00000244239, WARS2, RFX3, SNHG32, CXCL2, MIR200CHG, ACAD9, KPTN,
ENSG00000205622, ARPC5L, OSBP, WDR74, INO80E, FAM13A, DDX3X, PTGES3, GPR19, CLEC4OP, NEDD8, MRPL27, RAB27A, ZNF133, ENSG00000273433, NUDT5, RBM3, RIC8B, NDC1, AC145285.6, ZDHHC6, LRPPRC, GART, PRKCI, ENSG00000280440,
CLIC1, ABHD11, THAP6, PAAF1, SRRT, G3BP1, KCTD21-AS1, HMGCR, SLC3A2, ENSG00000257303, ENSG00000267340, CEP120, NFKBIL1, NAA80, AL592166.1, HOXA11, PSME3, DAZAP2, CYP1B1-AS1, CNOT2, KIAA0319L, RPS27A, VPS50, RPL6, ALDH1A2,
IL23A, RPL41, SEPTIN9, BRCA1, LBX2, VIPAS39, PRDM10-DT, SON, EXD2, DCAF17, MEGF11, DNAJC7, NEMP2-DT, TNFAIP8, SLC38A1, ARRDC3, TATDN3, ENSG00000184220, SF3B3, IFT70B, ZBTB35, RTF1, SEC61B, ZNF436-AS1, GOLGA3,
NXPE2, CNPPD1, PPP5D1P, MRPL54, PIGB, CMBL, AC068473.5, PPP1R14B, AC004080.2, RBM39, SNAP23, ENSG00000278334, TMEM54, AC116025.2, RBBP4, HMGB1, SNRPA, EDC3, EIF3B, FMC1-LUC7L2, ENSG00000266929, ADCY9, SRSF10, RNA5SP396, MAP1LC3B,
TTI1, PIERCE2, LINC-PINT, RNH1, FBXL19, ENSG00000270269, SRD5A1, ENSG00000268061, NEMF, ZNF692, MAIP1, AL451042.1, PMEL, SREK1IP1, GET3, NAA50, PYROXD1, GTF2I, PPP1R14B-AS1, AKAP9, MED24, NCDN, SMIM15, RHBDD1, CNOT1,
ATP6V1G2-DDX39B, ENO1, PTCD2, DDX39B, CLHC1, SNORD35B, PSMC5, TMCO4, PPP1R15A, LINC02363, STAT6, RPS8, ENSG00000258474, GHITM, FARSB, ENSG00000229970, SPATA24, PHLDA2, KNL1, EHD1, HNRNPA2B1, AP000936.1, CWC27, AL691403.2, ENSG00000260729,
WARS2-AS1, GNPDA1, TM9SF4, SRRM2, CSRP1, YIPF3, ACY3, MIR4512, POLR1G, H4C13, RBM22, ATP6V1G2, ENSG00000250677, ATP6V1A, TXNDC15, DANCR, H2AC6, ZMYM6, ARHGEF2, PPP2R3C, VTRNA1-1, FAM174C, LINC02026, AC135048.3, EMC4,
SNORD28, FTSJ3, RAB30, PTMA, NDUFA5, PLOD3, CDHR2, PPFIBP2, OXSR1, PAN2
